Compound: CINACIGUAT
Species: Homo sapiens
Database: DGIdb

Targets (4):
- GUCY1B2 (guanylate cyclase 1 soluble subunit beta 2 (pseudogene)): activator; ChEMBL
- GUCY1A2 (guanylate cyclase 1 soluble subunit alpha 2): activator; ChEMBL
- GUCY1B1 (guanylate cyclase 1 soluble subunit beta 1): activator; ChEMBL, TTD
- GUCY1A1 (guanylate cyclase 1 soluble subunit alpha 1): activator; ChEMBL
